Organism: Homo sapiens
Source: ChEA3 tissue library, all tissues
Content: genes co-expressed with the factor in samples of this tissue

Co-expressed genes (300):
KLK2, NKX3-1, KLK4, TRPM8, SLC45A3, SPON2, HOXB13, AR, ACP3, TMPRSS2, DOP1B, POTEI, TDRD1, STEAP2, TRGV9, FOXA1, ANO7, ACACA, ABCC4, POTEH, CHRNA2, HOMER2, TTC6, RP11-599B13.9, SIPA1L3,
CYP4F62P, KCNH6, CYP4F30P, GRAMD4P3, WTIP, CWH43, RASEF, AC156455.2, SPTBN2, ARFGEF3, ZNF793, ZNF829, SRMS, CACNA1B, HMGN2P46, ARHGEF38, MCF2L2, ZNF462, SFXN2, C1orf116, USP49, ZFP37, RILPL1, OLA1P3, TRPM4,
C9orf152, PDE6A, RP11-307A17.2, NAALADL2, MIA3, SLC25A16, AP4S1, PRUNE2, TCF23, MARK2, POTEG, MPV17L, HERC2P5, CRYBB2P1, HCAR1, RP5-1000K24.2, ASB3, HOXA13, SLC30A4, PPP5D1P, FAR2P1, CCDC125, ZNF99, ZNF713, TTC7B,
TMEM212, TFAP4, PCDHA4, HERC2P8, CATSPERG, ACOT11, SAG, ADAMTSL3, SLC35E3, BCAM, HTN1, ZNF774, ZBTB8B, PAAF1, RP11-15G8.1, FOXL2NB, AP006285.1, AP006285.2, EFCAB12, WDPCP, SACK1F, GNRHR2, SLC9A4, POLR2J3, CFAP69,
ZNF419, OR7D2, YWHAQP5, ZNF264, OR51E2, HLCS, SH3RF1, TRIM73, RNF222, TMEM192, SHH, SPRYD4, ZBTB8A, SPATA6L, FAR2P2, ZNF814, TM7SF2, CCDC122, ADGRD2, SMIM31, CYSLTR1, ZNF621, CYB5R5, EPN3, ZNF891,
RAB3IP, ZNF577, XRCC2, GK5, CHD6, SLC44A3-AS1, ZC3H8, AC063976.7, HINFP, CDKL5, RPL7P16, CA5A, NEDD4L, TRMT10B, ZNF382, FAM221A, TSLIG3C, ARHGAP28, NEDD4, PRAC1, CFAP97D1, FASN, TUBGCP4, OTUB1, ALOX15B,
LHFPL5, CACNA1D, KCNMB1, TMEM213, KCNE4, DISP2, CRX, AC016712.1, ZNF667, ZNF383, LMAN1L, USHBP1, FBXO27, TMEM182, HNRNPA1P54, DET1, IFT81, INTU, ZNF480, GTF2IP7, ZNF37A, ZNF726, SLC36A2, KCTD19, PRR19,
USP8, ZKSCAN3, INO80C, FRK, POTEC, SYNE4, CRPPA, C5AR2, CCDC30, NUMA1, CABP4, METTL2B, RPS6KA5, FAAP20, HUNK, PDE12, XKR9, ANKDD1A, TRIM72, ZNF26, RP11-1J11.1, RP11-286N22.8, FAM227A, C2orf81, P2RX5-TAX1BP3,
KCNA7, ZNF283, ASPA, SPDEF, AGBL4, TCAF2, TCTN1, TRPV6, ZNF527, ZC3H11D, ZSCAN30, KIAA1549, AC073065.3, RP11-153M7.3, FAM228B, WFDC1, FER1L5, SAMD5, CARD14, LINC02898, ZNF835, MSMP, CSPG4P12, POU5F2, RPLP0P2,
LRRC36, HYPK, TRIB1, NPFFR1, CHAF1B, AGO3, BORCS8, GSTO2, CCDC169, RP11-646I6.3, PGBD4, SMYD4, KLK3, LDHAL6CP, IZUMO2, KCNC4, UNC80, RPP14, RP11-169L17.3, TRAPPC2, PCDHB1, KIAA1328, ARPIN, RPAP2, FSIP2,
AP002962.1, MDM4, ACBD7, ALG11, MYCBPAP, ANKS3, RPS20P22, C2orf92, ZNF544, SCLY, ODF2L, RP11-229P13.2, TMEM266, CEP112, RP11-124L9.2, DNAL1, TSEN2, TOGARAM2, TIMM23B, MTRFR, CRACR2A, RP11-566K19.12, ZNF674, AKR1B15, RPL9P3,
GABPB2, POLN, LGI1, ACP6, CEACAM22P, ABCA9, OLA1P2, RP11-10O17.1, PSMG4, C4orf36, RPA2P3, GLIPR1L2, ZNF347, MORC4, TNFRSF19, ZNF716, RPL17P40, FBXO48, GTF2IRD2, ZNF556, CATSPERB, F2RL3, NXNL2, CEP89, ECHDC2

Transcription factor: SIM2 (SIM bHLH transcription factor 2)
